GO term: 3'-5' RNA helicase activity
Species: Aspergillus nidulans FGSC A4
Database: Gene Ontology annotations
Description: Unwinding of an RNA helix in the 3' to 5' direction, driven by ATP hydrolysis.
Identifier: GO:0034458
Synonyms: 3' to 5' RNA helicase activity; ATP-dependent 3' to 5' RNA helicase activity; ATP-dependent 3'-5' RNA helicase activity
Parent terms: is a RNA helicase activity
Aspect: molecular function
Evidence codes: IBA biological aspect of ancestor

Genes annotated directly (1):
- ANIA_04032 (putative mRNA splicing factor RNA helicase (Prp16)): enables, IBA
